# GOBP_NAD_TRANSPORT

Organism: Mus musculus
Source: MSigDB 2026.2.Mm, GO biological process

NAD transport

Members (5):
P2rx7, Slc25a17, Slc25a47, Slc25a51, Slc25a53

Exact source: GO:0043132
